Disease: autosomal recessive nonsyndromic deafness 35
Species: Danio rerio
Database: Alliance of Genome Resources disease annotations
Description: An autosomal recessive nonsyndromic deafness that is characterized severe to profound hearing loss and has material basis in mutation in the ESRRB gene on chromosome 14q24.
Identifier: DOID:0110493
Synonyms: autosomal recessive deafness 35; AUTOSOMAL RECESSIVE NONSYNDROMIC HEARING LOSS 35; DFNB35; ESRRB-RELATED CONDITION; ESRRB-RELATED DISORDERS
Parent terms: is a autosomal recessive nonsyndromic deafness
Evidence codes: IEA electronic annotation

Associated genes (1):
- esrrb (estrogen related receptor beta): implicated via orthology, IEA based on ESRRB (Hsa)
